migraine with aura
Rattus norvegicus, Alliance of Genome Resources disease annotations

A migraine characterized by migraine headache which is preceded or accompanied by a transient focal neurological phenomenon.

Identifier: DOID:10024
Synonyms: acute onset aura migraine; basilar artery migraine; basilar migraine; basilar migraines; basilar type migraine; Classical Migraine
Parent terms: is a migraine
Child terms with annotated genes: familial hemiplegic migraine (10)
Evidence codes: IEA electronic annotation

Associated genes (6):
- Atp1a2 (ATPase Na+/K+ transporting subunit alpha 2): implicated via orthology, IEA based on ATP1A2 (Hsa)
- Cacna1a (calcium voltage-gated channel subunit alpha1 A): implicated via orthology, IEA based on CACNA1A (Hsa)
- Dbh (dopamine beta-hydroxylase): implicated via orthology, IEA based on DBH (Hsa)
- Drd2 (dopamine receptor D2): implicated via orthology, IEA based on DRD2 (Hsa)
- Mthfr (methylenetetrahydrofolate reductase): implicated via orthology, IEA based on MTHFR (Hsa)
- Trpv3 (transient receptor potential cation channel, subfamily V, member 3): implicated via orthology, IEA based on TRPV3 (Hsa)

Further genes annotated to more specific terms (8):
- Atp12a (ATPase H+/K+ transporting non-gastric alpha2 subunit)
- Atp1a1 (ATPase Na+/K+ transporting subunit alpha 1)
- Atp1a3 (ATPase Na+/K+ transporting subunit alpha 3)
- Atp1a4 (ATPase Na+/K+ transporting subunit alpha 4)
- Atp4a (ATPase H+/K+ transporting subunit alpha)
- Cacna1b (calcium voltage-gated channel subunit alpha1 B)
- Cacna1e (calcium voltage-gated channel subunit alpha1 E)
- Scn1a (sodium voltage-gated channel alpha subunit 1)
